# primary ciliary dyskinesia 13

Organism: Xenopus laevis
Source: Alliance of Genome Resources disease annotations
Evidence codes: IEA electronic annotation

A primary ciliary dyskinesia that is characterized by inner and outer dynein arm defect, immotile cilia, and variable occurence of laterality defects and has material basis in homozygous or compound heterozygous mutation in the LRRC50 gene on chromosome 16q23-q24.

Associated genes (1):
- dnaaf1.S (dynein axonemal assembly factor 1 S homeolog): implicated via orthology, IEA based on DNAAF1 (Hsa)

Identifier: DOID:0110618
Synonyms: CILD13; DNAAF1-related condition; DNAAF1-RELATED DISORDERS; primary ciliary dyskinesia 13, with or without situs inversus
Parent terms: is a primary ciliary dyskinesia
